Cutaneous lupus erythematosus
Homo sapiens, Enrichr library Rare Diseases GeneRIF Gene Lists

Set type: genes associated with a disease
Resource: https://www.ncbi.nlm.nih.gov/gene/about-generif

Genes (116):
- ANXA1 (annexin A1)
- BLK (BLK proto-oncogene, Src family tyrosine kinase)
- C1QA (complement C1q A chain)
- C1QC (complement C1q C chain)
- C2 (complement C2)
- C3 (complement C3)
- C3AR1 (complement C3a receptor 1)
- C5AR1 (complement C5a receptor 1)
- CCL1 (C-C motif chemokine ligand 1)
- CCL17 (C-C motif chemokine ligand 17)
- CCL2 (C-C motif chemokine ligand 2)
- CCL23 (C-C motif chemokine ligand 23)
- CCL5 (C-C motif chemokine ligand 5)
- CCR4 (C-C motif chemokine receptor 4)
- CCR8 (C-C motif chemokine receptor 8)
- CD163 (CD163 molecule)
- CD19 (CD19 molecule)
- CD46 (CD46 molecule)
- CD58 (CD58 molecule)
- CD70 (CD70 molecule)
- COMP (cartilage oligomeric matrix protein)
- CSF1 (colony stimulating factor 1)
- CTLA4 (cytotoxic T-lymphocyte associated protein 4)
- CXCL16 (C-X-C motif chemokine ligand 16)
- CXCR3 (C-X-C motif chemokine receptor 3)
- DNASE1 (deoxyribonuclease 1)
- ENO1 (enolase 1)
- ESR1 (estrogen receptor 1)
- FAM167A (family with sequence similarity 167 member A)
- FCGR2A (Fc gamma receptor IIa)
- FGL2 (fibrinogen like 2)
- FLT3LG (fms related receptor tyrosine kinase 3 ligand)
- FOXP3 (forkhead box P3)
- GAS6 (growth arrest specific 6)
- GSTP1 (glutathione S-transferase pi 1)
- GZMB (granzyme B)
- HARS1 (histidyl-tRNA synthetase 1)
- HLA-A (major histocompatibility complex, class I, A)
- HLA-B (major histocompatibility complex, class I, B)
- HLA-C (major histocompatibility complex, class I, C)
- HLA-DQB1 (major histocompatibility complex, class II, DQ beta 1)
- HLA-DRB1 (major histocompatibility complex, class II, DR beta 1)
- HLA-G (major histocompatibility complex, class I, G)
- HMGB1 (high mobility group box 1)
- HNRNPA2B1 (heterogeneous nuclear ribonucleoprotein A2/B1)
- HSPA4 (heat shock protein family A (Hsp70) member 4)
- IFIH1 (interferon induced with helicase C domain 1)
- IFNA1 (interferon alpha 1)
- IFNAR1 (interferon alpha and beta receptor subunit 1)
- IFNG (interferon gamma)
- IGF1 (insulin like growth factor 1)
- IGFBP3 (insulin like growth factor binding protein 3)
- IL10 (interleukin 10)
- IL12B (interleukin 12B)
- IL17A (interleukin 17A)
- IL17F (interleukin 17F)
- IL18 (interleukin 18)
- IL1B (interleukin 1 beta)
- IL23A (interleukin 23 subunit alpha)
- IL2RA (interleukin 2 receptor subunit alpha)
- IL31 (interleukin 31)
- IL37 (interleukin 37)
- IL3RA (interleukin 3 receptor subunit alpha)
- IL6 (interleukin 6)
- IL9 (interleukin 9)
- IRAK1 (interleukin 1 receptor associated kinase 1)
- IRF5 (interferon regulatory factor 5)
- ITGAM (integrin subunit alpha M)
- ITGAX (integrin subunit alpha X)
- KRT15 (keratin 15)
- LAMC1 (laminin subunit gamma 1)
- LGALS3 (galectin 3)
- LIG4 (DNA ligase 4)
- LMAN1 (lectin, mannose binding 1)
- MBL2 (mannose binding lectin 2)
- MFGE8 (milk fat globule EGF and factor V/VIII domain containing)
- MMP2 (matrix metallopeptidase 2)
- MMP3 (matrix metallopeptidase 3)
- MMP9 (matrix metallopeptidase 9)
- MX1 (MX dynamin like GTPase 1)
- MYC (MYC proto-oncogene, bHLH transcription factor)
- NCAM1 (neural cell adhesion molecule 1)
- NCF1 (neutrophil cytosolic factor 1)
- NLRP3 (NLR family pyrin domain containing 3)
- PDPN (podoplanin)
- PRF1 (perforin 1)
- PTX3 (pentraxin 3)
- RAD52 (RAD52 DNA repair protein)
- RPLP0 (ribosomal protein lateral stalk subunit P0)
- SAMHD1 (SAM and HD domain containing deoxynucleoside triphosphate triphosphohydrolase 1)
- SELE (selectin E)
- SNRNP70 (small nuclear ribonucleoprotein U1 subunit 70)
- SOCS3 (suppressor of cytokine signaling 3)
- SPAG9 (sperm associated antigen 9)
- STING1 (stimulator of interferon response cGAMP interactor 1)
- STK17A (serine/threonine kinase 17a)
- SYK (spleen associated tyrosine kinase)
- TLR4 (toll like receptor 4)
- TNF (tumor necrosis factor)
- TNFRSF1A (TNF receptor superfamily member 1A)
- TNFSF10 (TNF superfamily member 10)
- TNFSF11 (TNF superfamily member 11)
- TNFSF12 (TNF superfamily member 12)
- TNFSF4 (TNF superfamily member 4)
- TNPO3 (transportin 3)
- TRAF6 (TNF receptor associated factor 6)
- TREX1 (three prime repair exonuclease 1)
- TRIM21 (tripartite motif containing 21)
- TYK2 (tyrosine kinase 2)
- UBE2D1 (ubiquitin conjugating enzyme E2 D1)
- UBE2E1 (ubiquitin conjugating enzyme E2 E1)
- VDR (vitamin D receptor)
- VEGFA (vascular endothelial growth factor A)
- VGLL3 (vestigial like family member 3)
- XCL1 (X-C motif chemokine ligand 1)
- XRCC5 (X-ray repair cross complementing 5)
